Relations of Homo sapiens PRRT1 in MSigDB transcription factor motif sets, through Pathway Commons

PRRT1 has its expression controlled by HOXA9; MEIS1; PITX2; RFX1.